PMID25489658C4d
Homo sapiens, Probes & Drugs

Targets (4):
- ST14 (ST14 transmembrane serine protease matriptase): inhibitor; biochemical pActivity 5.85
- KLK7 (kallikrein related peptidase 7): inhibitor; biochemical pActivity 7.19
- KLK14 (kallikrein related peptidase 14): inhibitor; biochemical pActivity 5.54
- KLK5 (kallikrein related peptidase 5): inhibitor; biochemical pActivity 6.04
